Organism: Homo sapiens
Source: miEAA, miRPathDB Reactome mature

microRNAs (4):
- hsa-miR-29b-3p
- hsa-miR-29a-3p
- hsa-miR-146a-5p
- hsa-miR-22-3p

microRNA set: Regulation of TLR by endogenous ligand
